Organism: Mus musculus
Source: miEAA, miRTarBase mature

microRNAs (5):
- mmu-miR-204-5p
- mmu-miR-211-5p
- mmu-miR-343
- mmu-miR-3473c
- mmu-miR-712-5p

microRNA set: Bco1
